Testicular torsion
Homo sapiens, Human Phenotype Ontology gene annotations

Testicular torsion is when the spermatic cord to a testicle twists, cutting off the blood supply. The most common symptom is acute testicular pain.

Identifier: HP:0100813
Synonyms: Spermatic cord torsion
Parent terms: is a Abnormal testis morphology

Genes with this phenotype in their diseases (3):
- ARID2 (AT-rich interaction domain 2): Coffin-Siris syndrome 6 (OMIM:617808, 1/1)
- B4GALT7 (beta-1,4-galactosyltransferase 7): B4GALT7-related spondylodysplastic Ehlers-Danlos syndrome (ORPHA:75496, very frequent)
- HSPG2 (heparan sulfate proteoglycan 2): Schwartz-Jampel syndrome (ORPHA:800, occasional)
